# absent second pharyngeal arch

Organism: Mus musculus
Source: Mouse Genome Informatics, Mammalian Phenotype annotations of single-gene genotypes

absence of the structure of the second arch which contributes to the development of the stapes, styloid process, hyoid bone, stylohyoid ligament, muscles of facial expression, stapedius muscle, stylohyoid muscle, and lining of the palatine tonsils

Genes whose perturbation gives this phenotype (12):
- Efnb2 (ephrin B2): Efnb2<tm1Kln>/Efnb2<tm1Kln> PMID:11163240
- Med12 (mediator complex subunit 12): Med12<tm1Hsch>/Y PMID:20630950
- Grb2 (growth factor receptor bound protein 2): Grb2<tm1Paw>/Grb2<tm2Paw> PMID:11369229
- Tbx1 (T-box 1): Tbx1<tm1Pa>/Tbx1<tm1Pa> PMID:11242110; Tbx1<tm1Pa>/Tbx1<tm1Pa> PMID:15652707
- Med23 (mediator complex subunit 23): Med23<snouty>/Med23<snouty> PMID:21305688
- Mib1 (MIB E3 ubiquitin protein ligase 1): Mib1<tm1Kong>/Mib1<tm1Kong> PMID:16000382; Mib1<tm1Art>/Mib1<tm1Art> PMID:16061358
- Hif1a (hypoxia inducible factor 1, alpha subunit): Hif1a<tm1Pec>/Hif1a<tm1Pec> PMID:14659802
- Aldh1a2 (aldehyde dehydrogenase family 1, subfamily A2): Aldh1a2<tm1Gdu>/Aldh1a2<tm1Gdu> PMID:11959834
- Foxo1 (forkhead box O1): Foxo1<tm1Tf>/Foxo1<tm1Tf> PMID:15184386; Foxo1<tm1.1Dac>/Foxo1<tm1.1Dac> PMID:22055502
- Fgfr1 (fibroblast growth factor receptor 1): Fgfr1<tm10.1Sor>/Fgfr1<tm10.1Sor> PMID:26341559
- Elp1 (elongator complex protein 1): Elp1<tm1Id>/Elp1<tm1Id> PMID:22046433; Elp1<tm1.1Id>/Elp1<tm1.1Id> PMID:22046433
- Prdm1 (PR domain containing 1, with ZNF domain): Prdm1<tm1Rob>/Prdm1<tm1Rob> PMID:15750184; Prdm1<tm2Rob>/Prdm1<tm2Rob> PMID:15750184; Prdm1<tm1.1Clme>/Prdm1<tm1.1Clme> PMID:15750184; 1 more

Identifier: MP:0006345
Synonyms: absent second branchial arch
Parent terms: is a absent pharyngeal arches; is a abnormal second pharyngeal arch morphology
